# Thyrotoxicosis

Organism: Homo sapiens
Source: DisGeNET, all sources
Class: Disease or Syndrome

Score 0.3 or more (2):
TSHR MTHFR

Score 0.1 to 0.3 (2):
IL10, MT-CYB

Score below 0.1, mostly text-mined (33):
- SLC16A2 (solute carrier family 16 member 2)
- SERPINA7 (serpin family A member 7)
- TG (thyroglobulin)
- TPO (thyroid peroxidase)
- ADRA2A (adrenoceptor alpha 2A)
- ADRB1 (adrenoceptor beta 1)
- ALB (albumin)
- BTF3P11 (basic transcription factor 3 pseudogene 11)
- CYP2C9 (cytochrome P450 family 2 subfamily C member 9)
- GAD2 (glutamate decarboxylase 2)
- GDF1 (growth differentiation factor 1)
- HOXD13 (homeobox D13)
- IL6 (interleukin 6)
- TNFRSF11B (TNF receptor superfamily member 11b)
- PDCD1 (programmed cell death 1)
- SLC26A4 (solute carrier family 26 member 4)
- PTH (parathyroid hormone)
- RET (ret proto-oncogene)
- RNH1 (ribonuclease/angiogenin inhibitor 1)
- ABCC8 (ATP binding cassette subfamily C member 8)
- TRH (thyrotropin releasing hormone)
- TTR (transthyretin)
- UCP2 (uncoupling protein 2)
- TNFSF11 (TNF superfamily member 11)
- TNFRSF11A (TNF receptor superfamily member 11a)
- PER2 (period circadian regulator 2)
- TXNRD2 (thioredoxin reductase 2)
- PPP1R13L (protein phosphatase 1 regulatory subunit 13 like)
- SMUG1 (single-strand-selective monofunctional uracil-DNA glycosylase 1)
- CD274 (CD274 molecule)
- SHC3 (SHC adaptor protein 3)
- TNS3 (tensin 3)
- IYD (iodotyrosine deiodinase)

UMLS: C0040156
